Gene list: MP_INCREASED_CARDIAC_STROKE_VOLUME
Species: Mus musculus
Database: MSigDB 2026.2.Mm, Mammalian Phenotype Ontology
Description: increase in the volume of blood pushed into the aorta with each beat of the heart
Exact source: MP:0011951

Members (24):
- Lztr1 (leucine-zipper-like transcriptional regulator, 1)
- Fam53b (family with sequence similarity 53, member B)
- Fnip1 (folliculin interacting protein 1)
- Hycc1 (hyccin PI4KA lipid kinase complex subunit 1)
- Egfr (epidermal growth factor receptor)
- Psd3 (pleckstrin and Sec7 domain containing 3)
- Tnnc1 (troponin C, cardiac/slow skeletal)
- Gdf11 (growth differentiation factor 11)
- Abcc9 (ATP-binding cassette, sub-family C member 9)
- Atp6ap2 (ATPase, H+ transporting, lysosomal accessory protein 2)
- Ckmt2 (creatine kinase, mitochondrial 2)
- Rsad2 (radical S-adenosyl methionine domain containing 2)
- Mus81 (MUS81 structure-specific endonuclease subunit)
- Sulf1 (sulfatase 1)
- Pla2g2e (phospholipase A2, group IIE)
- Grem2 (gremlin 2, DAN family BMP antagonist)
- Hells (helicase, lymphoid specific)
- Eln (elastin)
- Pdgfc (platelet-derived growth factor, C polypeptide)
- Raf1 (Raf1 proto-oncogene, serine/threonine kinase)
- Apoe (apolipoprotein E)
- Akap12 (A kinase anchor protein 12)
- Lep (leptin)
- Dzip1 (DAZ interacting protein 1)
